PH domain binding (GO:0042731)
Homo sapiens, miEAA, GO Annotations indirect mature

microRNAs (109):
hsa-miR-548ax, hsa-miR-6720-5p, hsa-miR-532-5p, hsa-miR-4645-5p, hsa-miR-3937, hsa-miR-5586-5p, hsa-miR-125b-5p, hsa-miR-106b-5p, hsa-miR-5584-3p, hsa-miR-146b-3p, hsa-miR-132-3p, hsa-miR-7159-5p, hsa-miR-210-3p, hsa-miR-4436b-5p, hsa-miR-6512-3p, hsa-miR-498-5p, hsa-miR-1255b-5p, hsa-miR-505-3p, hsa-miR-335-5p, hsa-miR-17-5p, hsa-miR-526b-3p, hsa-miR-21-5p, hsa-miR-146b-5p, hsa-miR-5583-5p, hsa-miR-26b-5p,
hsa-miR-4458, hsa-miR-519b-3p, hsa-miR-3158-3p, hsa-miR-7844-5p, hsa-miR-130b-3p, hsa-miR-5581-5p, hsa-miR-92a-3p, hsa-miR-6744-5p, hsa-miR-10b-5p, hsa-let-7d-5p, hsa-miR-4251, hsa-miR-211-5p, hsa-let-7b-5p, hsa-miR-202-3p, hsa-miR-146a-5p, hsa-miR-4733-3p, hsa-miR-4297, hsa-miR-4446-5p, hsa-miR-5011-3p, hsa-let-7a-5p, hsa-miR-519c-3p, hsa-miR-548ah-5p, hsa-let-7e-5p, hsa-miR-142-3p, hsa-miR-6849-3p,
hsa-miR-4673, hsa-miR-3124-3p, hsa-miR-676-5p, hsa-miR-519a-3p, hsa-miR-589-5p, hsa-miR-597-5p, hsa-miR-548t-5p, hsa-let-7g-5p, hsa-miR-98-5p, hsa-miR-320a-3p, hsa-miR-3173-5p, hsa-miR-106a-5p, hsa-miR-490-5p, hsa-let-7i-5p, hsa-miR-4796-3p, hsa-miR-4319, hsa-miR-623, hsa-miR-155-5p, hsa-miR-592, hsa-miR-4324, hsa-miR-1255a, hsa-miR-421, hsa-miR-6799-3p, hsa-miR-4735-5p, hsa-miR-361-5p,
hsa-miR-204-5p, hsa-miR-143-5p, hsa-miR-20a-5p, hsa-miR-3609, hsa-miR-18a-3p, hsa-let-7f-5p, hsa-miR-1911-3p, hsa-miR-548ao-5p, hsa-miR-519d-3p, hsa-miR-4755-5p, hsa-miR-93-5p, hsa-miR-605-5p, hsa-miR-6832-3p, hsa-miR-769-5p, hsa-miR-339-5p, hsa-miR-423-3p, hsa-miR-20b-5p, hsa-miR-3129-3p, hsa-miR-6882-3p, hsa-miR-4277, hsa-let-7c-5p, hsa-miR-125a-5p, hsa-miR-10a-5p, hsa-miR-4500, hsa-miR-7153-5p,
hsa-miR-874-3p, hsa-miR-548az-5p, hsa-miR-7976, hsa-miR-22-5p, hsa-miR-3180-5p, hsa-miR-488-3p, hsa-miR-5006-3p, hsa-miR-4275, hsa-miR-4721
